Organism: Homo sapiens
Source: Harmonizome dataset DepMap CRISPR Gene Dependency
Set type: cell line
Association: gene-cell line associations by sensitivity of cell line to gene knockdown
Measurement: relative cell proliferation

Genes (508):
EHBP1, USP27X, STX16, PRR29, MAML3, INSM2, NR2F1, VTI1A, PPFIBP2, TGIF2, STX12, IGF2BP1, RAB40B, LRATD1, ERC1, RAB30, AEBP2, RIT2, GNAO1, TFAP2B, HAND2, GPR142, GJC1, MAPK11, CMPK2,
TCF4, NTMT1, PPP1R27, GATA2, WBP2, PGCKA1, PROX1, DENND5A, H3-5, ISL1, HDAC2, TOM1L1, SOX11, DNAI2, EGLN3, FOXA2, THBS2, HAND1, PATZ1, CIMIP5, AGBL4, MCRIP1, TMEM235, VAC14, AANAT,
CDPF1, RHBDF2, SLC38A12, CBR4, C15orf40, H2AZ2, TM6SF1, GSE1, CACNG5, MYCN, BCAS3, BAZ1A, BEND5, MFSD11, AKAP11, KDM5A, ADO, KCTD2, GATAD2B, ORM1, GRID2, FAM76B, ZFPM1, TGFBR1, ATG2A,
KDM3A, C6orf15, TJP1, ELANE, SMIM5, TIGD2, DAB1, FGF6, PCGF3, MCTP1, ST18, MSI2, CSHL1, ACE, SSTR2, PALMD, RHOU, AFMID, ETV7, ARL2BP, FETUB, TLCD5, TRIM50, PGM1, SCPEP1,
MBD3, ANHX, PRKAA2, SLC51B, ATP7A, PDXDC1, LUC7L, PIM3, TMEM119, DTNB, CPLX2, ASPSCR1, ADRA2C, UNK, P4HB, IQSEC3, NPTX1, PPP6R2, DPP9, LIN28B, TMEM69, ZSWIM8, SLC2A4RG, KDM3B, H2AC1,
PARD6G, CCDC92, HDDC3, SLC6A13, BAIAP2, PYGL, CEP41, COPS9, EFCAB3, C1QTNF3, SCT, CYP2A13, NT5C, POLH, SLC26A11, ENGASE, CATSPER2, LRRC41, HYCC2, PSRC1, STPG2, BORCS5, ZMIZ1, BRD9, IZUMO4,
ZMYM2, CKLF, LMF2, OR4D2, HOXD11, PSPC1, SP5, BCOR, GNA13, KHK, YPEL2, GTSE1, RAC3, TSPAN17, PLG, MEX3B, LRRC39, NOS1AP, MISP, NPPC, ZFAND3, EIPR1, FTMT, PALM, SELENOO,
MICOS13, MOSMO, GXYLT2, CANT1, ATF5, ZNF8, WDR89, EPX, PKDREJ, RAP2A, FSCN2, FGFR2, IFNA21, CCDC74A, SLC16A3, FANCA, MIDN, GALK1, DPRX, ZNF750, SIGMAR1, PCM1, ATAD2, IQCE, RIC8A,
CNBP, C19orf67, MIF, CTAGE1, RNF224, UBE3D, PPHLN1, ZNF596, IMPDH1, KGD4, CASP1, ZNF606, PGLYRP1, TRABD2B, CENPX, EBI3, ANXA7, PCBP3, TEX19, RASGRP1, GPC1, ACOT11, GATA3, TBC1D23, H2BC10,
DNAJC13, SLX9, ACR, SUCLA2, MDM4, LMNB2, WNT7A, ZNF577, TPD52L3, NONO, SPICE1, HTR1B, TNFRSF10B, VLDLR, SLC7A11, ZNF292, FURIN, FRMD1, ENOX1, LRRC42, TMCO5A, TPM2, EIF4E3, SLC25A10, MAP4,
LRRC45, DYNLT5, AP5Z1, RTL1, SPATA6, BCL2L12, LIAT1, SCAF1, ITPRIP, LDB1, NNAT, OR1A1, ATE1, MPPED1, DUSP8, TPM4, CEP131, EPSTI1, JPH4, CCNF, INSL5, TFF3, TMEM14B, PIN4, GALNT16,
ZFR, ANXA8L1, SULT4A1, CDK2AP1, RAVER2, TEPSIN, HTR7, DBP, SCAF8, LGALS7B, ATAD3A, ATXN7L3, EXT2, ACKR4, RIC3, TMX1, CCDC78, ABCC5, PROB1, CPNE9, PLPPR2, ANP32B, LRWD1, SRRD, SNED1,
ITPR3, PLA2G12A, BBLN, PUM2, PPM1D, DNPH1, PSMF1, NARF, GALNTL6, TATDN2, SIN3B, SLC25A24, KMT2C, EVI5L, CRYZ, CMTM4, ZYG11B, SLC30A9, LMAN2, CPNE7, ATP5MGL, OAS2, OR10A3, C3orf70, MBTD1,
TP53I3, GMEB2, PRR7, PTPN20, MAFG, MYO3B, FA2H, RBMS1, CYBC1, CHRNG, HYKK, DTD2, KCNK1, EIF4H, SIVA1, DBT, NAP1L5, THAP5, ASB6, COX19, ATP6V1C2, HAPLN3, LRP2BP, CCAR2, CDH5,
C8G, DDX31, RIT1, MIF4GD, LMTK1, GPR25, CACNG4, ZBTB34, ATXN2, TYRP1, SECTM1, GADD45A, GZMM, ZNF155, CTSH, SUMO1, SEC16B, MIER3, PTF1A, JARID2, FBXL5, HOXD12, PRSS55, PDCD1, MRPL2,
CYP4X1, SPANXB1, CCDC9, NME3, IRS2, B3GNT4, APLP1, DCAF6, YAF2, EMSY, SDHA, MFF, SQOR, CENPP, KCNA10, SH3RF2, HCN2, ACAD8, CRYGN, TPK1, PSMD9, CCDC144A, CASK, RHBDF1, SYT11,
SLC5A9, SLC5A1, CYB5R2, PPME1, CCDC88A, LKAAEAR1, CHRNA9, BPIFA3, RABIF, PRICKLE1, TUB, TBXT, PPM1G, DHX40, MAGEF1, CERK, PLEKHF1, ZNF835, QTGAL, SP3, TRIM61, MXRA7, CREBBP, ETFBKMT, KIF1A,
HMGN1, FAM186A, GIMAP1, DKKL1, NDUFA1, TMA7, ARPC1A, PAGR1, ESPNL, KIF27, OSER1, RTN1, CHRAC1, SHOC2, PSME2, MGAT1, PAEP, SEC61A2, C1D, XAGE2, PRL, NPB, KLHL3, REXO2, PRSS1,
ZFYVE9, SMARCD1, GOLGA6D, PBX2, PTOV1, CARS2, C2CD4C, AKIP1, CYB561D1, TBC1D22B, PAPOLA, HPDL, HOXD13, OXSM, PARP1, CDK10, KMT2B, CNPY2, PHF2, SCRT1, CTNNAL1, GAB2, SELENOM, TMEM209, NOXA1,
TBX3, BRD3, INA, COX4I2, C20orf202, MAN2B1, UBE2E3, SSBP3, CACUL1, STAG2, GET4, P3H1, CLEC18B, PDE6B, WDPCP, CEP89, ZBTB47, DGCR6L, MC5R, DUSP22, CIP2A, PLIN3, ARSI, ARL11, SOS1,
COL4A3, TMEM102, SLC16A5, PDE12, IHO1, SLC35B2, GUCA2B, LCA5L

Gene list: SIMA
cell line derived from Neuroblastoma Metastasis (Cell Model Passports, SIDM00395)
Link: https://depmap.org/portal/cell_line/ACH-000099
